# 2-acylglycerol-3-phosphate O-acyltransferase activity

Organism: Homo sapiens
Source: Harmonizome dataset GO Molecular Function Annotations 2025
Set type: molecular function
Association: gene-molecular function associations from curated gene annotations
Measurement: association by literature curation

Genes (9):
- CRLS1 (cardiolipin synthase 1)
- LPCAT1 (lysophosphatidylcholine acyltransferase 1)
- LPCAT2 (lysophosphatidylcholine acyltransferase 2)
- LPCAT3 (lysophosphatidylcholine acyltransferase 3)
- LPCAT4 (lysophosphatidylcholine acyltransferase 4)
- LPGAT1 (lysophosphatidylglycerol acyltransferase 1)
- MBOAT1 (membrane bound glycerophospholipid O-acyltransferase 1)
- MBOAT2 (membrane bound glycerophospholipid O-acyltransferase 2)
- MBOAT7 (membrane bound acylglycerophosphatidylinositol O-acyltransferase MBOAT7)

Link: http://amigo.geneontology.org/amigo/term/GO:0047144
